fundus albipunctatus
Drosophila melanogaster, Alliance of Genome Resources disease annotations

A fundus dystrophy that is characterized by discrete uniform white dots over the entire fundus with greatest density in the midperiphery and no macular involvement.

Identifier: DOID:11105
Synonyms: pigmentary retinal dystrophy; RDH5-RELATED DISORDERS
Parent terms: is a retinal disease; is a fundus dystrophy
Evidence codes: IEA electronic annotation

Associated genes (3):
- Cralbp (Cellular retinaldehyde binding protein): implicated via orthology, IEA based on RLBP1 (Hsa), rlbp1a (Dre)
- CG5958 (uncharacterized protein): implicated via orthology, IEA based on RLBP1 (Hsa)
- CG10657 (uncharacterized protein): implicated via orthology, IEA based on rlbp1a (Dre)
